# nickel cation transport

Organism: Rattus norvegicus
Source: Gene Ontology annotations
Aspect: biological process
Evidence codes: ISO sequence orthology

The directed movement of nickel (Ni) cations into, out of or within a cell, or between cells, by means of some agent such as a transporter or pore.

Genes annotated directly (2):
- Slc11a2 (solute carrier family 11 member 2): involved in, ISO
- Slc41a2 (solute carrier family 41 member 2): involved in, ISO

Identifier: GO:0015675
Parent terms: is a transition metal ion transport
Child terms with annotated genes: nickel cation transmembrane transport (1)
